# abnormal dorsal interneuron 3 morphology

Organism: Mus musculus
Source: Mouse Genome Informatics, Mammalian Phenotype annotations of single-gene genotypes

any structural anomaly of the dorsal interneurons that are excitatory, located in the deep dorsal horn and intermediate spinal cord, target motor neurons monosynaptically, have axons projecting rostrally, ipsilaterally, and longitudinally, and are characterized by expression of Acsl1, Gsh2, Brn3a, Tlx3, Isl1, and Drg11

Genes whose perturbation gives this phenotype (3):
- Ascl1 (achaete-scute family bHLH transcription factor 1): Ascl1<tm1And>/Ascl1<tm1And> PMID:15901662; Ascl1<tm1(Neurog2)Fgu>/Ascl1<+> PMID:15901662
- Lbx1 (ladybird homeobox 1): Lbx1<em1Mwil>/Lbx1<em1Mwil> PMID:34906895
- Neurog2 (neurogenin 2): Neurog2<tm3(Ascl1)Fgu>/Neurog2<+> PMID:15901662; Neurog2<tm3(Ascl1)Fgu>/Neurog2<tm3(Ascl1)Fgu> PMID:15901662

Identifier: MP:0021094
Synonyms: abnormal dI3 morphology
Parent terms: is a abnormal dorsal interneuron morphology
